# hypoxanthine dehydrogenase activity

Organism: Rattus norvegicus
Source: Gene Ontology annotations
Aspect: molecular function
Evidence codes: IDA direct assay; IEA electronic annotation; ISO sequence orthology

Catalysis of the reaction: hypoxanthine + NAD+ + H2O = xanthine + NADH + H+.

Genes annotated directly (1):
- Xdh (xanthine dehydrogenase): enables, IDA PMID:1619276; IEA; ISO

Identifier: GO:0070674
Parent terms: is a oxidoreductase activity, acting on CH or CH2 groups, NAD or NADP as acceptor
